# WAY-629951

Organism: Homo sapiens
Source: Probes & Drugs

Targets (22):
- TGR: biochemical pActivity 5.3
- KMT2A (lysine methyltransferase 2A): biochemical pActivity 4.5
- APBA1 (amyloid beta precursor protein binding family A member 1): biochemical pActivity 5.24
- RUNX1 (RUNX family transcription factor 1): biochemical pActivity 4.98
- CBFB (core-binding factor subunit beta): biochemical pActivity 4.98
- USP2 (ubiquitin specific peptidase 2): biochemical pActivity 4.55
- GAA (alpha glucosidase): biochemical pActivity 4.3
- FFP: biochemical pActivity 4.3
- FBXO3 (F-box protein 3): biochemical pActivity 4.9
- KDM4E (lysine demethylase 4E): biochemical pActivity 4.6
- TDP1 (tyrosyl-DNA phosphodiesterase 1): biochemical pActivity 5.55
- FTL (ferritin light chain): biochemical pActivity 4.7
- POLB (DNA polymerase beta): biochemical pActivity 5.5
- RECQL (RecQ like helicase): biochemical pActivity 5.45
- MAPT (microtubule associated protein tau): biochemical pActivity 4.82
- BLM (BLM RecQ like helicase): biochemical pActivity 5.07
- L3MBTL1 (L3MBTL histone methyl-lysine binding protein 1): biochemical pActivity 5.35
- THRB (thyroid hormone receptor beta): biochemical pActivity 4.7
- ALDH1A1 (aldehyde dehydrogenase 1 family member A1): biochemical pActivity 4.45
- MEN1 (menin 1): biochemical pActivity 4.5
- CACNA1B (calcium voltage-gated channel subunit alpha1 B): biochemical pActivity 5.24
- MCL1 (MCL1 apoptosis regulator, BCL2 family member): biochemical pActivity 5.19
